# PMC10990754__F3

Organism: Homo sapiens
Source: Harmonizome dataset PFOCR Pathway Figure Associations 2024
Set type: pathway
Association: protein-pathway associations extracted from figures in published literature
Measurement: association by literature curation

NcRNAs related to cell apoptosis, proliferation, migration, and differentiation in HSCR (Pathway Figure Optical Character Recognition, )

Genes (9):
DNMT1, PLCB1, E2F3, RET, GFRA4, DCX, RAC2, PTEN, SRGAP1

Study: PMC10990754
Link: https://pfocr.wikipathways.org/figures/PMC10990754__F3.html
